# MAML1

Organism: Homo sapiens
Source: Harmonizome dataset Pathway Commons Protein-Protein Interactions
Set type: interacting protein
Association: protein-protein associations from low-throughput or high-throughput protein-protein interaction data
Measurement: association by data aggregation

mastermind-like 1 (Drosophila). This protein is the human homolog of mastermind, a Drosophila protein that plays a role in the Notch signaling pathway involved in cell-fate determination. There is in vitro evidence that the human homolog forms a complex with the intracellular portion of human Notch receptors and can increase expression of a Notch-induced gene. This evidence supports its proposed function as a transcriptional co-activator in the Notch signaling pathway. [provided by RefSeq, Jul 2008] (NCBI Entrez Gene Database, 9794)

Genes (17):
CDK8, CREBBP, EP300, HDAC3, HDAC9, HIF1A, MAML2, MAML3, NOTCH1, NOTCH2, NOTCH3, NOTCH4, PBRM1, PHF8, PIAS1, RBPJ, SMARCA4

Link: http://www.ncbi.nlm.nih.gov/gene/9794
